Organism: Canis lupus familiaris
Source: Gene Ontology annotations
Aspect: biological process
Evidence codes: IEA electronic annotation

Genes annotated directly (3):
- AARS2: involved in, IEA
- LOC480510: involved in, IEA
- AARS1: involved in, IEA

GO term: alanyl-tRNA aminoacylation
The process of coupling alanine to alanyl-tRNA, catalyzed by alanyl-tRNA synthetase. The alanyl-tRNA synthetase is a class-II synthetases. The activated amino acid is transferred to the 3'-OH group of an alanine accetping tRNA.
Identifier: GO:0006419
Parent terms: is a tRNA aminoacylation for protein translation
Child terms with annotated genes: mitochondrial alanyl-tRNA aminoacylation (1)
